# ATP8A2P3

Organism: Homo sapiens
Source: miEAA, NPInter mature

microRNAs (2):
hsa-miR-151a-3p, hsa-miR-29a-5p
